Organism: Mus musculus
Source: Rat Genome Database disease ontology annotations
Evidence codes: IAGP association of genotype and phenotype; ISO sequence orthology

Genes annotated directly (1):
- Spata7 (spermatogenesis associated 7): IAGP from MouseDO; ISO from CTD; ISO from OMIM; 1 more

Disease: Leber congenital amaurosis 3
A Leber congenital amaurosis that has material basis in mutation in the SPATA7 gene on chromosome 14q31.
Identifier: DOID:0110331
Synonyms: amaurosis congenita of Leber, 3; LCA3; Leber Congenital Amaurosis Type 3; SPATA7-RELATED CONDITION
Parent terms: is a monogenic disease; is a retinitis pigmentosa; is a Leber congenital amaurosis
